# PD135496

Organism: Homo sapiens
Source: Probes & Drugs

Targets (5):
- KDR (kinase insert domain receptor): covalent; biochemical pActivity 6.0
- FGFR2 (fibroblast growth factor receptor 2): covalent; biochemical pActivity 6.43
- FGFR4 (fibroblast growth factor receptor 4): covalent; biochemical pActivity 5.56
- FGFR1 (fibroblast growth factor receptor 1): covalent; biochemical pActivity 6.6
- FGFR3 (fibroblast growth factor receptor 3): covalent; biochemical pActivity 6.09
